Organism: Homo sapiens
Source: Enrichr library ARCHS4 IDG Coexp
Set type: genes whose expression correlates most with the named gene across public RNA-seq samples
Resource: http://amp.pharm.mssm.edu/archs4

Genes (299):
DRD5P2, NUP62CL, FCN3, LRFN5, OSBPL1A, PLIN1, PABPC1L2B, SMIM43, UBE2V2, CACNA2D1, RP11-552F3.12, ROBO1, RALGPS1, SLITRK3, PTN, ASTN1, GPD2, FUT9, NDUFB4P1, RP11-673D15.7, ESCO1, FYB2, ACVR1C, ELOCP31, AC131097.4,
RP1-290F12.3, YES1, FILIP1, LEP, GRM5, AASDHPPT, SDCBP, NREP, ADCY5, MEF2C, RP11-697H9.5, XXBAC-BPG554J19.2, SNRPN, TUBG1P, SUMO1, PLIN4, GABRA3, GABRA4, NAP1L2, CYRIA, MPPED1, WDR45BP1, ATP1B1, PSMD14, RP11-526D8.11,
NCAM2, RP11-467J12.2, MEGF10, SORBS1, WDR25, DAB1, LANCL1, ATP9A, PSIP1, BEX3, TRIM2, MTARC2, EDA2R, LIPE, CTB-33G10.1, APOL5, KCNC2, HSPA12A, TMEM215, GET1, NLRP3P1, C1orf216, KIAA1549, PDGFD, KCNIP2,
ADGRL4, GRIA2, EDNRB, ATXN10, GJA4, RP11-520B13.8, CTD-2323K18.2, RP11-690I21.1, ADAM23, SEMA3G, ZMYM5, KCNA2, COL21A1, RP11-429A20.2, CIDEA, RPL30P14, PPP3CA, DNM1P34, HSDL2, PSMD10, MLF1, TMEFF2, SMARCAD1, TPPP2, CRMP1,
RPL21P54, ARMCX6, RP11-368M16.6, UBAP1L, MAPK10, KCTD16, FAM13C, NTRK2, AOC3, RP11-206L10.8, BMPR1AP1, GSTM5, DCLK1, SLITRK1, PGM2L1, ZNF658B, RP11-457M11.6, ATP6V1G1P7, PPM1B, DCAF13P2, KLHL31, RO60, PCDH9, S100PBP, RPL39P40,
XXBAC-BCX360G3.2, CADM2, SCN2A, ST6GALNAC3, GRIN2A, GARIN5A, ZNF883, GYG2, PCDHAC1, TERF1, DPYSL2, SLC9A3P3, GPM6B, NFYB, TPTE2P3, CREG2, HEY2, RP5-1142J19.2, XXBAC-BPG541D20.6, IL1RAPL1, AVPR2, PRADC1P1, LRRN1, ADIPOQ, SRY,
PRND, DPPA2P1, RP4-814D15.1, ELOVL2, NLGN4X, FP325317.1, ZMAT3, ADAM22, CHRDL1, PEX5L, TRARG1, CDH8, GPD1, RP11-208G20.2, ZNF827, MIX23P5, ZFP1, RTN3, BP-2171C21.2, LVRN, CMAS, KRT18P24, C11orf87, UGT3A2, DMRT3,
CHRFAM7A, RPL7AP38, SYT16, CACHD1, CTD-2192J16.17, RAMP2, AC138744.2, CHL1, ARPP19, NPY1R, PRSS48, RFX3, BRINP3, BHLHE22, GPIHBP1, NKAIN3, SCN1A, NTM, WASL, ACSS3, BTNL9, CD300LG, SS18, C14orf180, DYNC1I2,
GLS2, NECAB1, GRIN2B, KCNQ3, PELI2, ZNF418, SPATA31F3, PSPHP1, RP11-950K24.2, GPR27, PLA2G12AP1, UBE2N, RP11-536L3.4, RP11-368J22.2, BBS7, EBF2, STX6, RP11-329J18.4, NAPB, CIDEC, KCNH1, BMPR2, TIMP4, BTBD10, NDFIP1,
KRT18P61, ATPAF1, PCOLCE2, KIF21A, AQP7, TMEM106B, GABRB3, GRIK1, PFN2, YBX1P4, OLFM3, KRAS, ZNF28, BRCA2, DIPK2A, KIFAP3, RP11-364B14.3, ADCY1, PALMD, RPRD1A, ZNF253, CDON, PHF24, KLHL23, L1TD1,
SNAP25, ASTE1, TLN2, MAGI3, ID3, PLAAT5, ANK2, DEFB132, RP11-168A11.4, MAGEH1, ECSCR, SLC8A1, RNF112, NELL2, NWD2, FAM81A, GRM7, RP11-402P6.13, IL1RAPL2, BCAT1, TMOD2, FGF12, ZKSCAN2, ABI2, TATDN2P3,
FZD4, LRFN2, RBM27, LRRC1, RP5-972B16.2, LGI1, RP11-215A19.2, PHF6, ADGRB3, PPM1E, SRP9, R3HDM1, ALDH7A1, LIMS4, CLVS2, RBFOX1, CH17-164J11.1, ARHGAP5, ZC4H2, TTF2, UBXN2B, DOK5, ANKRD18CP, HSPE1P11

Set: NPY5R IDG GPCR ARCHS4 coexpression
